PHC
Caenorhabditis elegans, WormBase anatomy annotations

Neuron class of two neurons with cell bodies situated in the lumbar ganglia. Posteriorly directed processes run from the cell bodies into the tails pike running alongside the processes of PLM and PLN. The disposition of these processes suggests that they may be sensory dendrites.

Identifier: WBbt:0008446
Parent terms: is a sensory neuron
Child terms with annotated genes: PHCR (49); PHCL (346)
Further genes annotated only to more specific terms: 335

Genes expressed here: enriched, WBPaper00061651 (81):
nssp-47, T01G6.1, Y75B8A.44, F44E5.4, Y54G11A.14, flp-32, K09E4.4, E02A10.3, K02A2.5, unc-3, rpl-7A, srx-38, capa-1, C09G5.13, F54F12.2, glb-24, F58H1.7, his-37, C14A11.5, ZK54.3, let-23, Y43F8B.2, C50D2.6, srlf-15, acr-23,
ND1, egl-21, F56F11.1, tct-1, unc-58, zig-4, ZC196.9, K02E2.6, M01E11.1, K02F2.5, unc-80, nlp-58, rps-16, twk-49, cab-1, nssp-29, vab-7, nssp-72, F38B7.3, tmc-1, atp-6, unc-6, del-1, hsp-70, CYTB,
pghm-1, nurf-1, R08C7.12, pab-1, Y72A10A.1, T27A10.2, rpl-23A.1, F58F6.6, rplp-1, lntl-1, K07C11.7, eat-4, F19B10.13, msh-5, nlp-79, mab-23, tmie-1, twk-29, znf-474, F34D10.4, M142.3, tpan-1, lim-7, F44E5.5, snt-4,
rpl-27, flp-24, ric-4, lron-3, M01H9.3, glb-3
